PMC6426138 F6
Homo sapiens, Enrichr library PFOCR Pathways 2023

Study: PMC6426138
Set type: genes read from a pathway figure of a published paper
Resource: https://pfocr.wikipathways.org/

Genes (11):
BMPR2, CEP128, SMAD1, SMAD2, SMAD3, SMAD4, SMAD5, SMAD7, SMO, SMURF1, TGFBR1
